Pancreatic alpha cell, Pancreas
Mus musculus, CellMarker 2.0

Cell Ontology: CL:0000171
Papers: Genetic mapping of etiologic brain cell types for obesity. eLife 2020 (PMID 32955435)
Tissue: Pancreas
Condition: normal

Marker genes (1):
- Gcg (glucagon): review (PMID 32955435)
